GO0001921 positive regulation of receptor recycling
Mus musculus, miEAA, miRWalk GO mature

microRNAs (5):
mmu-miR-124-3p, mmu-miR-181a-5p, mmu-miR-24-3p, mmu-miR-340-5p, mmu-miR-9-5p
